# Kidney Connecting Tubule Epithelial cell - Kidney

Organism: Homo sapiens
Source: Enrichr library HuBMAP ASCTplusB augmented 2022
Set type: marker genes of a cell type
Resource: https://hubmapconsortium.github.io/ccf-asct-reporter/

Genes (104):
- CLDN10 (claudin 10)
- FABP1 (fatty acid binding protein 1)
- AOC1 (amine oxidase copper containing 1)
- NOX4 (NADPH oxidase 4)
- TMEM174 (transmembrane protein 174)
- G6PC1 (glucose-6-phosphatase catalytic subunit 1)
- GLYAT (glycine-N-acyltransferase)
- BSND (barttin CLCNK type accessory subunit beta)
- FAM151A (family with sequence similarity 151 member A)
- DIO1 (iodothyronine deiodinase 1)
- RHCG (Rh family C glycoprotein)
- DEFB1 (defensin beta 1)
- DPYS (dihydropyrimidinase)
- HRG (histidine rich glycoprotein)
- SCNN1B (sodium channel epithelial 1 subunit beta)
- SLC60A1 (solute carrier family 60 member 1)
- DDC (dopa decarboxylase)
- AZGP1 (alpha-2-glycoprotein 1, zinc-binding)
- WDR72 (WD repeat domain 72)
- ATP6V0D2 (ATPase H+ transporting V0 subunit d2)
- TMEM52B (transmembrane protein 52B)
- ELF5 (E74 like ETS transcription factor 5)
- PRODH2 (proline dehydrogenase 2)
- SLC22A8 (solute carrier family 22 member 8)
- TRPV5 (transient receptor potential cation channel subfamily V member 5)
- SERPINA5 (serpin family A member 5)
- HNF4A (hepatocyte nuclear factor 4 alpha)
- SLC7A9 (solute carrier family 7 member 9)
- ALDH1L1 (aldehyde dehydrogenase 1 family member L1)
- ALDOB (aldolase, fructose-bisphosphate B)
- ANKS4B (ankyrin repeat and sterile alpha motif domain containing 4B)
- SCNN1G (sodium channel epithelial 1 subunit gamma)
- GBA3 (glucosylceramidase beta 3 (gene/pseudogene))
- RHBG (Rh family B glycoprotein)
- TMEM72 (transmembrane protein 72)
- FXYD4 (FXYD domain containing ion transport regulator 4)
- HSD11B2 (hydroxysteroid 11-beta dehydrogenase 2)
- SLC47A2 (solute carrier family 47 member 2)
- AFM (afamin)
- PCK1 (phosphoenolpyruvate carboxykinase 1)
- UMOD (uromodulin)
- ACSM2A (acyl-CoA synthetase medium chain family member 2A)
- SLC6A19 (solute carrier family 6 member 19)
- SLC13A2 (solute carrier family 13 member 2)
- KCNJ10 (potassium inwardly rectifying channel subfamily J member 10)
- HAO2 (hydroxyacid oxidase 2)
- CLCNKA (chloride voltage-gated channel Ka)
- DAO (D-amino acid oxidase)
- PAH (phenylalanine hydroxylase)
- NAT8 (N-acetyltransferase 8 (putative))
- AQP2 (aquaporin 2)
- SLC12A3 (solute carrier family 12 member 3)
- SLC34A1 (solute carrier family 34 member 1)
- HMGCS2 (3-hydroxy-3-methylglutaryl-CoA synthase 2)
- HAAO (3-hydroxyanthranilate 3,4-dioxygenase)
- SLC8A1 (solute carrier family 8 member A1)
- PTGER3 (prostaglandin E receptor 3)
- XPNPEP2 (X-prolyl aminopeptidase 2)
- DMGDH (dimethylglycine dehydrogenase)
- HEPACAM2 (HEPACAM family member 2)
- ADGRG5 (adhesion G protein-coupled receptor G5)
- ATP6V0A4 (ATPase H+ transporting V0 subunit a4)
- RERGL (RERG like)
- TRPM3 (transient receptor potential cation channel subfamily M member 3)
- UPP2 (uridine phosphorylase 2)
- PLG (plasminogen)
- FBP1 (fructose-bisphosphatase 1)
- SLC22A12 (solute carrier family 22 member 12)
- KL (klotho)
- SLC5A12 (solute carrier family 5 member 12)
- CLDN8 (claudin 8)
- SLC22A2 (solute carrier family 22 member 2)
- F11 (coagulation factor XI)
- RP11-690G19.4
- SLC12A1 (solute carrier family 12 member 1)
- ENPP6 (ectonucleotide pyrophosphatase/phosphodiesterase 6)
- TMEM213 (transmembrane protein 213)
- FOXI1 (forkhead box I1)
- SERPINA4 (serpin family A member 4)
- SLC22A7 (solute carrier family 22 member 7)
- CUBN (cubilin)
- KNG1 (kininogen 1)
- SLC13A1 (solute carrier family 13 member 1)
- SLC10A2 (solute carrier family 10 member 2)
- UPB1 (beta-ureidopropionase 1)
- GATM (glycine amidinotransferase)
- AGXT2 (alanine--glyoxylate aminotransferase 2)
- SLC22A6 (solute carrier family 22 member 6)
- GPD1 (glycerol-3-phosphate dehydrogenase 1)
- ASPA (aspartoacylase)
- KCNJ1 (potassium inwardly rectifying channel subfamily J member 1)
- ACSM2B (acyl-CoA synthetase medium chain family member 2B)
- CALB1 (calbindin 1)
- PIPOX (pipecolic acid and sarcosine oxidase)
- LRRC19 (leucine rich repeat containing 19)
- ALDH8A1 (aldehyde dehydrogenase 8 family member A1)
- SLC28A1 (solute carrier family 28 member 1)
- CYP4A11 (cytochrome P450 family 4 subfamily A member 11)
- GATA3 (GATA binding protein 3)
- MUC15 (mucin 15, cell surface associated)
- ERP27 (endoplasmic reticulum protein 27)
- PIK3C2G (phosphatidylinositol-4-phosphate 3-kinase catalytic subunit type 2 gamma)
- CLCNKB (chloride voltage-gated channel Kb)
- BHMT (betaine--homocysteine S-methyltransferase)
